eukaryotic 43S preinitiation complex
Xenopus laevis, Gene Ontology annotations

A protein complex composed of the 40S ribosomal subunit plus eIF1, eIF1A, eIF3, eIF5, and eIF2-GTP-bound methionyl-initiator methionine tRNA.

Identifier: GO:0016282
Synonyms: eukaryotic 43S pre-initiation complex
Parent terms: is a cytosolic translation preinitiation complex
Aspect: cellular component
Evidence codes: IEA electronic annotation; ISS sequence or structural similarity

Genes annotated directly (1):
- dhx29.L (DEAH-box helicase 29 L homeolog): part of, ISS

Genes annotated directly: part of, IEA (24):
eif3g.S eif3f.S eif3a.S eif3i.L eif3b.S eif3j.S eif3b.L eif3d.S eif3m.S eif3m.L eif3l.L eif3h.S eif3k.S eif3l.S eif3i.S eif3g.L eif3e.S eif3j.L eif3h.L eif3e.L eif3c.S eif3a.L eif3c.L eif3k.L
